Lung V2 (HLCA)-ann Finest level-SMG Serous (Nasal)
Homo sapiens, Enrichr library Azimuth 2023

Set type: marker genes of a cell type
Resource: https://azimuth.hubmapconsortium.org/

Genes (9):
- AZGP1 (alpha-2-glycoprotein 1, zinc-binding)
- C6orf58 (chromosome 6 open reading frame 58)
- LTF (lactotransferrin)
- LYZ (lysozyme)
- MUC7 (mucin 7, secreted)
- PIGR (polymeric immunoglobulin receptor)
- PRB3 (proline rich protein BstNI subfamily 3)
- PRR4 (proline rich 4)
- RP11-1143G9.4
